# REXO4 (RNA exonuclease 4)

Organism: Homo sapiens
Source: ChEA3 tissue library, fibroblast
Content: genes co-expressed with the factor in samples of this tissue

Co-expressed genes (300):
PES1, NELFB, CDC37, SGTA, PSMD3, RAB35, U2AF2, CHMP1A, TELO2, VARS1, ATAD3A, SCRIB, RBM42, TRABD, CLUH, GNB2, TRAF7, SENP3, PPP6R1, CCAR2, YKT6, GTF2H4, INO80E, KCTD17, PPP5C,
SMG5, UBTF, TSC22D4, SART1, PPM1G, RALY, ANAPC2, PTPA, SCYL1, RABL6, GIPC1, ZNF205, HSF1, CARM1, TSPAN17, UBA1, SCAF1, UPF1, DRAP1, RIC8A, SND1, HDGF, PRKCSH, CHTF8, SLC27A4,
CDC34, TMED9, ZNF653, PRPF19, REXO1, URM1, ARHGDIA, DGKZ, RPS6KA4, BOP1, LRRC59, CD2BP2, USP5, FZR1, LRFN4, KLF16, DHX37, AP1S1, SRSF9, GTPBP6, STUB1, SRRT, MOGS, PTBP1, IRAK1,
CSNK1G2, KHSRP, VAV2, SF3A2, SMARCB1, INTS15, PFDN6, TMEM250, ERF, NACC1, SPINDOC, GTF2F1, WDR46, SF3A1, DDX54, SLC2A4RG, APH1A, SLC4A2, DCAF15, SDF4, USF2, INF2, MTA1, PPP1R12C, ZMYND19,
MED24, EIF4H, STIP1, NOC2L, MED16, GRK2, OGDH, ATXN7L3, MARK2, EMD, DDX23, ARL6IP4, INTS1, HIRA, CORO1B, PPP1R14B, EIF4G1, GRK6, ZNF787, FLII, PTMS, CLPTM1, DOHH, PGAP6, AKT1,
HNRNPM, RCC1L, TMEM259, NSMF, RNF126, BAG6, SLC25A22, FSCN1, STX5, ARFGAP1, SH3GLB2, CEP131, PCBP1, CLPTM1L, ZNF598, STARD3, STRN4, VCP, UBALD1, PKM, CIZ1, CENPB, EHD1, PRXL2B, STK25,
ADAM15, TRIP6, AXIN1, AP2A1, P4HB, PAF1, GNA11, SNRNP70, LRRC45, RANGAP1, GNL1, SLC39A7, MRPL12, MAP7D1, ENTR1, ZNF777, TSR3, TRMT61A, TAB1, PHRF1, SAFB, WDR45B, RAB1B, CTB-50L17.10, DNAJC11,
SLC66A2, FBXL19, TTLL12, NADK, TMUB1, TLE5, ZDHHC18, IMPDH1, TBC1D10B, CTDNEP1, SLX9, ARHGEF1, RAB5C, THOP1, PACSIN2, RRS1, PNPLA6, KLHL17, SLC39A1, DBN1, ZDHHC8, CCDC86, TCF3, MAF1, PFKP,
HGS, TRIR, KCTD5, DAPK3, CEP170B, CAPN15, TP53I13, RNF40, BTBD2, LEMD2, GANAB, POLRMT, OGFR, AAMP, PYGO2, GFER, GNAI2, ESRRA, GPS1, RAB11FIP3, CAPN1, XAB2, SUPT5H, NOL6, DVL1,
PRKACA, EEF2, BAHD1, CPSF1, UBE2I, PRCC, PDAP1, AP1B1, DPP3, CLCN7, MINK1, HMG20B, DLST, E2F4, MGAT4B, PRMT1, SURF4, TRIM28, RHOT2, RNF167, DHX38, ACAD9, TPD52L2, EFHD2, SZRD1,
BCAR1, FPGS, TBL3, SEC61A1, LONP1, GSK3A, STK11, PFKL, CTC-281F24.5, ERGIC1, MEPCE, PRRC2A, CPTP, JADE2, QSOX2, CTDP1, RPS17, HOMER3, RAVER1, POFUT1, RP11-343C2.11, BAX, HK1, TMEM240, MZT2B,
PLCB3, TAOK2, NUCB1, LMF2, SCAP, ADRM1, MAP2K2, NECTIN2, GLYR1, HNRNPL, EIF5A, GDI1, CDK11B, LMNB2, DGCR2, H1-10, ICMT, CMTR1, EIF3B, GMEB2, HNRNPUL2-BSCL2, KLC2, HNRNPAB, CLSTN1, FAAP100
